Factor: UME6 (DNA-binding transcriptional regulator UME6)
Species: Saccharomyces cerevisiae
Database: ChIP-Atlas target genes
Method: ChIP-seq peaks within 5 kb of the transcription start site, averaged over public experiments; at most 1,000 genes are listed

Genes ranked by mean peak score (1000):
VPS13, UBI4, RUB1, RPS27A, PRP19, GRC3, ENT4, SEF1, PRX1, KIP1, YOR105W, VAM3, RAS1, PIN2, OST2, NUP1, KTR1, CRC1, ZIP1, NSE3, INM2, GCN2, DPP1, TPT1, PKH2,
IZH4, ITR2, CKA2, JNM1, HER2, TDA1, HAS1, GOT1, ABZ2, YMR187C, SSO2, RTP1, MRPS17, HSC82, ADD37, VPS35, SNA3, RPA34, INO1, DAS1, TFB1, SUM1, SRB7, PMT7, GIC2,
TAD3, SPH1, NKP2, MRPL15, EST2, CDC3, SPE2, PSH1, GAL11, DDR2, AIM39, YJL136W-A, YJL132W, TIF2, TIF1, RPS21B, MRS3, LCB3, GLG2, SOG2, MSC6, GDS1, CIR2, ULP2, CKA1,
CAP2, BCY1, SIP4, GWT1, DPB11, ARG3, VPS20, SEC14, PDS5, CTF18, YDL211C, UGA4, NHP2, GLE1, CWC2, YOS9, PST1, DET1, DBF4, CDC34, VAC8, PMP2, NPP2, MMS21, GTT3,
EDC3, EAF5, YOR1, SCW4, PXR1, CWC22, KNS1, DPS1, COX19, YOP1, NTO1, CSR2, APL4, YHR140W, YHR138C, YCK1, WSS1, SPS100, SPL2, NSG1, IGO2, ARO9, TMN3, SWI4, LSM4,
KAP123, YPL113C, PEX25, GDE1, CAR1, BEM3, YCL021W-A, KCC4, HBN1, FRM2, AGP1, YPK9, SNF2, PEP1, FUS3, ACH1, UFE1, SKI7, RTS2, DIA2, CDC21, BUD21, ATX2, YGR067C, ROM1,
ART5, YGL185C, TPN1, STR3, MND1, GTS1, ATG1, YPL199C, YIG1, TPK2, RPL7B, OXR1, CSM4, APL5, AFT2, YER138W-A, PYC1, PUS2, MRH4, DUO1, ALG2, UBC13, RLI1, DNF2, YEL025C,
YEL023C, SNU13, RIP1, GEA2, RPS26B, COM2, YOR342C, YOR192C-B, YDR210W-B, YDR210W-A, MRPL4, LSM3, ECM30, DIF1, CAR2, DMO1, STE24, RPS5, JHD2, ILM1, IBA57, ATP2, VPS72, VPS60, SLD5,
RIB3, PKH1, PAC11, YPR148C, URN1, SUE1, PIN3, NCE102, YLL032C, TPO1, GPI13, FRA1, YIH1, TAH1, PWP2, HCM1, BUD31, STB4, SPO20, SOK2, ILS1, ATG8, SIP5, RIM11, PSO2,
GID8, GAT2, ERG29, CIN4, HOI1, TEL1, RPL23A, BOI1, YKU80, SPG4, MYO5, ILV2, YLR287C, YLR285C-A, RPS30A, NNT1, MEC3, GUF1, ECI1, CTS1, YPR158C-C, YPL257W-B, YPL257W-A, YOL103W-B, YOL103W-A,
YML040W, YML039W, YLR256W-A, YLR227W-A, YLR157C-B, YLR157C-A, YJR027W, YJR026W, YER138C, YER137C-A, YDR365W-A, YDR261C-C, WIP1, VPS74, PHO92, LSM6, FRQ1, CTS2, BCS1, ATP17, ARH1, PEX39, CAL4, TDH2, SUI2,
SPC1, MHO1, MET3, GPI14, YGR038C-A, SCW10, FKS3, YJR028W, YGR027W-A, VPS71, RRN11, CAT2, SHR3, RRI1, PRR2, NOP6, GDH2, REC8, ICL2, HAL1, HAA1, AIM45, YNL184C, UBP10, SWT21,
SRP1, MRPL19, KAR1, TFC6, GGA1, ESC2, EAF1, BCP1, YDR514C, SMT3, SLF1, SDH7, GRX2, GNP1, GIN4, EMI1, TIF3, SGV1, RHO1, ORC4, MMS1, YOR338W, UBC11, TEA1, RPA43,
RPA190, YLR162W, YLR161W, YLR159W, YLR159C-A, YLR157C-C, YLR156W, YLR156C-A, YLR154C-H, SHH4, RRT15, PUS5, MAS1, ASP3-4, ASP3-3, ASP3-2, ASP3-1, VTC3, SWI1, IRC15, CTF19, YPL162C, SVS1, PET20, MLH3,
CDC60, BEM4, VMA13, TIP41, TIF5, SPO24, GLN1, ERV2, YLR297W, YHC1, SEC72, GSP1, GCD7, ECM38, ATP14, RPL7A, YLR345W, YLR342W-A, RPL26A, GAS2, YET3, IDP1, IDH2, IDH1, COX9,
CBS1, BRE1, BDF2, VPS24, RGT1, PTM1, NFU1, AIM26, YOL107W, SPO22, SER33, PCI8, MAM33, HOP1, YLR264C-A, TMA7, RPS28B, RED1, PDR8, NEJ1, BOP2, ZEO1, SHR5, MSB4, MDY2,
INO4, PTK1, PEX1, MNN4, URA1, SRY1, JEN1, RPL8A, GUT1, GOS1, ECM29, MSI1, YKE4, ATG45, TIM44, RPB3, IRR1, EMC5, YLR419W, YLR415C, YLR412C-A, VPS36, PUN1, INA1, CDC73,
TOR2, MDH2, TRM13, TRM11, SMF1, HRP1, SLO1, PDA1, ISC10, FMP10, DMC1, BMH1, YBT1, RPL8B, RNP1, FPS1, ATG10, UBX4, TVP18, NAT4, MOT3, IRC21, AVO2, ABF2, UFO1,
RPM2, PRE8, PAB1, AIM33, GPI12, CAT8, AEP2, SAT4, RVS161, PGK1, ADY2, ADP1, HOG1, SNF3, RPL35B, RPL35A, NUS1, ARL1, ARF2, ARF1, RPL5, RDS2, ODC1, ISU1, GIP3,
COX11, YFR018C, IGD1, FAB1, SKM1, PEX22, OAF1, FLC2, ACS1, SPO73, SAH1, MXR1, MEI4, ERG28, ACA1, YJL107C, UTP10, SET4, PRM10, IME2, YLR410W-B, YGR161W-B, YFL002W-A, YCL019W, WSC3,
YLR410W-A, YGR161W-A, YFL002W-B, YDR261W-A, YDR034C-D, YCL020W, MSH4, VPS62, CBF2, IZH1, ZIP2, TPO2, RTG2, RMR1, PDE1, LSB1, HFM1, BRR6, PRE9, PAC1, NCA2, TCO89, RTT10, RTC6, PPQ1,
CTI6, YSA1, SUS1, RAD16, CYC8, YPL278C, YOR389W, YOR387C, PHR1, FDH1, XKS1, TDH3, SKI6, PDX1, FYV8, GSR1, PRC1, LIP1, LCB1, DYN3, SWD2, PUT3, HCS1, ATP7, YBR197C,
YBR196C-B, YBR196C-A, TAF5, PGI1, MED8, KTR4, AIM4, YTA7, YGR266W, SLH1, HUA1, FOL2, VRG4, SDT1, OST5, MTC3, EDC1, COG1, YKL107W, SLD2, KTI12, HAP4, ABF1, YMR196W, RPL36A,
MRPL24, ICY1, CMC4, VMA6, RPL6B, YAL067W-A, PAU8, YAL037C-A, CYC3, CLN3, CDC19, YAL037W, ZWF1, NAR1, LAP3, KEX2, LEU3, HMG2, FPR4, YBP2, LAF1, YMR099C, SRT1, MUB1, CTR86,
CNL1, YJR096W, SFC1, RPL43B, RPL37A, JJJ3, IME1, FIP1, SRL1, PUS7, ESA1, ENV9, DGA1, CLP1, APC5, REC102, NMA1, MID2, CHS5, RPS6B, RPS6A, YIR018C-A, YIR016W, YAP5, STS1,
SQT1, RPR2, MET28, GAT4, DSN1, RGS2, LEU9, INP53, VPS33, ECM19, CST9, COX8, CCW14, ATP10, ART10, ZRT2, USB1, PDC5, CKI1, ACE2, YPL088W, YDC1, TEN1, SSU1, RLP24,
RLM1, PAM18, GLR1, RAD61, PSF1, KCS1, HED1, DAD1, UPC2, AHA1, ADR1, TRA1, SFB3, VPS29, SPO13, MIP6, DIA4, ARD1, CPP2, UME6, MSS4, EBS1, SLD7, SGT1, NOB1,
LPL1, ASE1, KAP104, GAL7, GAL1, GAL10, FUR4, YLR012C, PPR1, LOT6, GAT3, BRE2, RPS19A, YDR444W, UTP6, SSN2, RPS17B, ECM11, ADA2, PAU5, GAT1, FRS2, EPL1, BUD27, TOF2,
RSC4, FOX2, SOH1, SCS3, RSM23, MON1, MET13, CWC23, VMA5, SMY1, DHR2, YPT11, RPS19B, RPL18B, MRPS18, MCK1, KRI1, BXI1, VTC2, MES1, PAU24, COS3, COS2, YHS7, NDT80,
LSM12, EPT1, CIA2, ANS1, SPO16, SPO12, RTT107, RIT1, MTC6, YPQ1, TRM10, SPO21, RFC4, RFC2, MSH2, HMI1, COQ3, MET5, IML1, YBL029W, YBL029C-A, YBL028C, SHE1, RPL19B, RIB1,
PET9, HEK2, AAC3, AAC1, VHC1, SWC5, ROT2, PBP2, OM14, DAD3, ARC40, YPR158W-A, YOR142W-A, YDR098C-A, YBR012W-A, YPT6, RPL30, RPL24A, MIG1, HOP2, CGR1, AGA2, YLR108C, CCW12, AHP1,
MPH3, MPH2, USE1, TOS8, SRM1, VPS63, LCB5, MER1, YNL208W, VID27, SSB2, RRG9, RIO2, PMT3, HSH49, GNT1, COS5, YHL026C, SNF6, RIM4, YMR051C, YML045W-A, YGR161C-C, YGR038C-B, YER159C-A,
YDR316W-A, YDR098C-B, TVP15, BMH2, ARX1, YLR030W, SNF7, SED5, RPL15A, ADE16, AAT2, EFT2, EFT1, NDJ1, TUB3, SKI2, SFP1, DUS3, BDF1, HSP60, GSY2, YOL131W, VPS68, PFK27, MED7,
HRT1, GAS4, ALR1, MRN1, SML1, NTE1, IMD4, HUG1, CMP2, POA1, NMA111, NAF1, ESBP6, YIL060W, YIL055C, VHR1, SNP1, RGI2, ARC15, STE23, YCL042W, PDI1, MGR1, GLK1, GID7,
ATG22, YPC1, YBR184W, YBR182C-A, SMP1, PCH2, MBA1, PAU16, TPC1, RRP46, ASK10, YHR218W, YBL111C, RMD5, RKM4, HSP78, CTA1, CHL4, YJL052C-A, TDH1, PEP8, MTR4, IRC8, YOR131C, VPS17,
LOS1, BAG7, YKL222C, MCH2, PAM16, MEF2, GSM1, SEC39, YNR077C, YNR075C-A, PAU6, PAU18, COS10, YGR240C-A, YAP1802, SDA1, PFK1, MPC3, LSC2, YER053C-A, PIC2, GIP2, TFB6, MNE1, MEK1,
NGK1, SIR3, GMC2, ECM7, MUP3, EFM1, CBP2, ARN1, MRI1, CLB5, CLB2, JSN1, GRR1, BUD4, PEX17, HIS1, FCY2, YLL066C, YFL066C, ECM14, TTI2, RPB2, PDR5, YCK2, INN1,
GIM3, SAG1, POL31, LSO1, APL1, YML133C, YGR054W, MUP1, YGR050C, SCM4, FMP48, MATALPHA2, HMRA2, HMLALPHA2, UBP5, SPT15, SCC4, PEA2, LSM5, FTR1, RPS9A, RPL21B, MOT1, ATP4, STP2,
ERG11, YHR219W, THI73, SSL1, SSK1, NSE1, RIM101, YML119W, PHO84, PGA3, NDI1, GTR1, YRB2, YAT1, YAR035C-A, DFP2, KTD1, SWH1, PRM9, MST28, SYC1, LAS17, GAC1, DCI1, CHS1,
RPS30B, FYV12, YNL190W, DUG3, YHL050C, PIK1, LYP1, BSC4, BNI1, ALP1, YHL049C, YNL146W, AMK1, MPF1, RPC31, PGA2, MFA2, LSM7, ALF1, MSL5, CFT2, AVL9, MRC1, EMC1, UBR2
